Organism: Mus musculus
Source: Enrichr
Each entry lists genes associated with a phenotype.

Kcnj6, Gdi1, St3gal5, Sstr2, Rora (MP:0004494 abnormal synaptic glutamate release)
Snap25, Gdi1, Nrxn1, Adgrl1, Slc17a8, Sstr1, Mapk8ip2 (MP:0004495 decreased synaptic glutamate release)
Gadd45a, E2f1, Ercc8, Xpa, Polh (MP:0004501 increased incidence of tumors by UV-induction)
Smpd3, Col1a1, Eya1, Bmper, Sox9, Gli3 (MP:0004506 abnormal pubis morphology)
Smpd3, Comp, Col1a1, Eya1, Tent5a, Sox9 (MP:0004507 abnormal ischium morphology)
Scube3, Tbx15, Pdgfra, Lmx1b, Cbfb, Hoxa4, Atp7a, Alx1 (MP:0004508 abnormal pectoral girdle bone morphology)
Mkks, Scn9a, Cnga2, Ubr3 (MP:0004512 anosmia)
B4galt1, Nrk, Kpna1 (MP:0004514 dystocia)
Bmp4, Itga8, Otog, Myo7a (MP:0004517 decreased vestibular hair cell stereocilia number)
Whrn, Eps8l2, Myo7a, Prickle1, Espn, Eps8 (MP:0004524 short cochlear hair cell stereocilia)
Synj2, Myo6, Casp3, Usp53, Pls1 (MP:0004528 fused outer hair cell stereocilia)
Cldn14, Gfi1, Cdh23, Msrb3, Atp2b2, Pou4f3, KCNE1B (MP:0004530 absent outer hair cell stereocilia)
Whrn, Ptprq, Myo15a (MP:0004531 short outer hair cell stereocilia)
Rdx, Ptprq, Synj2, Myo6, Pcdh15, Myo7a (MP:0004533 fused inner hair cell stereocilia)
Grxcr1, Myo6, Fscn2, Eps8l2, Pcdh15, Myo7a, Pls1, Atoh1 (MP:0004534 decreased inner hair cell stereocilia number)
Gpsm2, Grxcr1, Whrn, Rdx, Pls1 (MP:0004536 short inner hair cell stereocilia)
Foxf2, Irf6, Fgfr3, Fgfr2, Gli3 (MP:0004537 abnormal palatine bone horizontal plate morphology)
Cdon, Bnc2, Foxf2, Pax6, Rspo2, Bmp7, Glg1 (MP:0004538 abnormal maxillary shelf morphology)
Pkdcc, Wdr19, Prdm16, TP63 (MP:0004540 small maxilla)
Fzd4, Adam17, Nos1, Abl1, Sulf2 (MP:0004545 enlarged esophagus)
Lmna, Gucy1b1, Spry2 (MP:0004548 dilated esophagus)
Wnt5a, Nkx2-1, Fstl1, Hoxa5 (MP:0004551 decreased tracheal cartilage ring number)
Gtf2i, Tjp1, Hgs, Itga4, Lhx1, Enpp2, Gtf2ird1 (MP:0004557 dilated allantois)
Bmp2, Smad1, Trim28, Tbx4 (MP:0004558 delayed allantois development)
Hoxb1, Hoxa1, Hoxb2 (MP:0004561 absent facial nerve)
Pax8, Slc17a8, Cacna1d, Otof (MP:0004562 abnormal inner hair cell synaptic ribbon morphology)
Ddr2, Slc6a6, Cxadr, Cdkn1b, Akt1, Xirp2, Phip, Myoz2 (MP:0004565 small myocardial fiber)
Hus1, Elp1, Fgf10, Fn1, Fgfr2 (MP:0004573 absent limb buds)
Smo, Tmem107, Intu, Fgfr1, Rpgrip1l, Bmp7 (MP:0004574 broad limb buds)
Nog, Katnb1, Pitx1, Sfn (MP:0004575 small limb buds)
Jag2, Sfn, Cox5b, Hoxa13, Tbx3 (MP:0004576 abnormal foot plate morphology)
Adgrv1, Pcdh15, Myo7a, Ush1g, Ush1c (MP:0004577 abnormal cochlear hair cell inter-stereocilial links morphology)
Grxcr1, Pcdh15, Ush1c (MP:0004578 abnormal cochlear hair bundle tip links morphology)
Adgrv1, Ercc6, Atp2b2, Gata3, Sod1, Pou4f3 (MP:0004586 pillar cell degeneration)
Srrm4, Gfi1, Fgfr1, Fgf20, Nr2f1, Igf1r, Pou4f3 (MP:0004589 abnormal cochlear hair cell development)
Hpn, Pax8, Col11a2, Col9a1, Mcoln3, Slc26a4, Tectb (MP:0004591 enlarged tectorial membrane)
Ednra, Tgfb2, Dlx5, Zic3, Dlx6, Cacna1s, Ptch1, Prkra (MP:0004594 abnormal mandibular coronoid process morphology)
Dlx6, Hand2, Ror2, Rspo2 (MP:0004596 abnormal mandibular angle morphology)
Mesp2, Stard5, Foxc1, Rps7, Rpl38, Tbx6 (MP:0004600 abnormal vertebral transverse process morphology)
Evc, Ripply2, Scube3, Mesp2, Rpl38, Pax1 (MP:0004604 abnormal vertebral pedicle morphology)

Collection: MGI Mammalian Phenotype 2017
